Organism: Homo sapiens
Source: DisGeNET, all sources
Class: Disease or Syndrome

Score 0.3 or more (11):
G6PD, TPI1, GSS, ALDOA, ENO1, GCLC, GSR, HK1, PKLR, PRKG1, KIF23

Score below 0.1, mostly text-mined (6):
GPI COMT DECR1 GLB1 RPIA NT5C3A

Disease: Enzymopathy
UMLS: C0520572
